# Helix-hairpin-helix DNA-binding motif, class 1

Organism: Homo sapiens
Source: Harmonizome dataset InterPro Predicted Protein Domain Annotations
Set type: protein domain
Association: protein-protein domain associations by sequence similarity to domain signatures
Measurement: association by computational motif search

Genes (7):
- EEPD1 (endonuclease/exonuclease/phosphatase family domain containing 1)
- ERCC1 (ERCC excision repair 1, endonuclease non-catalytic subunit)
- KIF22 (kinesin family member 22)
- MUS81 (MUS81 structure-specific endonuclease subunit)
- POLB (DNA polymerase beta)
- POLL (DNA polymerase lambda)
- RAD51 (RAD51 recombinase)

Link: https://www.ebi.ac.uk/interpro/entry/IPR003583
